GO term: maintenance of protein location in plasma membrane
Species: Sus scrofa
Database: Gene Ontology annotations
Description: Any process in which a protein is maintained in a specific location in the plasma membrane, and is prevented from moving elsewhere.
Identifier: GO:0072660
Parent terms: is a maintenance of protein location in membrane; part of protein localization to plasma membrane
Aspect: biological process
Evidence codes: IEA electronic annotation

Genes annotated directly (2):
- ANK3 (ankyrin 3): involved in, IEA
- CCDC88A (coiled-coil domain containing 88A): involved in, IEA
